cyclin D3-CDK4 complex
Homo sapiens, Gene Ontology annotations

A protein complex consisting of cyclin D3 and cyclin-dependent kinase 4 (CDK4). Cyclins are characterized by periodicity in protein abundance throughout the cell cycle. Cyclin-dependent kinases represent a family of serine/threonine protein kinases that become active upon binding to a cyclin regulatory partner.

Identifier: GO:0097130
Parent terms: is a cyclin-dependent protein kinase holoenzyme complex
Aspect: cellular component
Evidence codes: IPI physical interaction

Genes annotated directly (2):
- CDK4 (cyclin dependent kinase 4): part of, IPI PMID:19237555
- CCND3 (cyclin D3): part of, IPI PMID:19237555
